# TP63 (tumor protein p63) (part 2 of 5)

Organism: Homo sapiens
Source: UniBind robust binding sites
Method: ChIP-seq peaks with a well-placed motif match, within 1000 bases of a transcription start site; from most of the collection's experiments

Genes with a site, most supported first, continued:
HSPB8, CIT, HCAR2, ENSG00000280381, ENSG00000279065, AL157931.2, LINC00426, HMGB1, SUPT20H, ENSG00000288542, THSD1, MBNL2, ABHD13, LIG4, ENSG00000289901, GRTP1, TRAV28, SPTSSA, SLC25A21, SLC25A21-AS1, BMP4, CGRRF1, ENSG00000258650, ENSG00000258692, PLEKHG3,
ISM2, AL358292.1, DICER1, DICER1-AS1, SLC12A6, AC020658.3, SPINT1, SPINT1-AS1, ENSG00000258461, TMOD3, RPS10P22, CLPX, AC011939.3, HEXA, HEXA-AS1, ENSG00000260729, MIR4514, TLNRD1, LOC128071545, ZNF710-AS1, SEMA4B, HDDC3, UNC45A, RCCD1, ENSG00000258384,
TRAF7, AC006111.1, PALB2, DCTN5, NPIPB6, LOC101928188, CDH3, CDH3-AS1, OSGIN1, DOC2B, NXN, ENSG00000262903, WRAP53, LINC02096, ENSG00000273018, SLC5A10, LGALS9, IFT20, CRYBA1, RAB11FIP4, SLFN12L, AC243829.2, PLXDC1, ARL5C, GRB7,
GRN, ENSG00000291175, ITGA3, ENSG00000279792, MRPS23, PRR11, SKA2, MIR5047, MIR3064, ENSG00000289587, GRB2, ENSG00000265342, RPL7P49, RNU6-97P, NPB, AC006566.1, AP005131.2, ENSG00000279332, ENSG00000267497, SCAMP4, ZNF554, AC005944.1, UBXN6, ENSG00000291231, ENSG00000196605,
ENSG00000196826, ZNF564, HACL2, CYP4F11, ZNF430, DEDD2, ERCC1, EML2, DMPK, CCDC8, KLK11, ENSG00000269021, FCAR, ENSG00000288786, AC108488.1, AC012456.2, VSNL1, RPS13P4, FAM228A, LOC105374328, DNMT3A, ASXL2, KCNK3, PRKD3, LINC01913,
AC074008.1, STAMBP, AC012307.1, FBLN7, RBM43, GPD2, RAPGEF4-AS1, SP3, HOXD10, ENSG00000226363, ENSG00000225808, HSPE1, HSPD1, HSPE1-MOB4, RAPH1, ADAM23, TNS1, CTDSP1, AC021016.3, AC067956.1, B3GNT7, LINC00471, CHRNG, GPR35, FRG1BP,
MAPRE1, ENSG00000235214, ARHGAP40, SLC13A3, ANKRD20A11P, LINC00515, GRIK1-AS3, SCAF4, ENSG00000230212, LOC105372802, NDUFV3, ENSG00000231004, ZNF74, CCDC74BP1, LRRC75B, LRP5L, ENSG00000231933, HSCB, CHEK2, CCDC117, RNU6-1219P, RAC2, AL021707.8, APOBEC3B, LINC02925,
MKRN2, LOC124900559, ENSG00000285539, ZNF445, UCN2, IP6K1, ITIH4, SEC22A, GATA2, PIK3R4, ATP2C1, SLCO2A1, FOXL2, FOXL2NB, RNU6-509P, RNU6-901P, ENSG00000229155, SDHAP2, TBC1D14, AC097382.3, RAB28, LINC02493, ATP5MGP3, LOC643014, PRKG2,
METAP1, HADH, ENSG00000248716, EXOSC9, AC097658.3, ANAPC10, ABCE1, ENSG00000285713, RN7SKP35, ENSG00000251455, AC096736.1, KLHL2, MIR4276, LRP2BP, ENSG00000243538, LOC124900199, CDH10, C1QTNF3-AMACR, ENSG00000279995, ENSG00000229666, LINC02059, ENSG00000249495, ENSG00000254106, KCNN2, MIR4633,
ENSG00000235253, RNU7-156P, STK32A, ENSG00000250343, SH3TC2, MIR584, SH3TC2-DT, ENSG00000248222, ENSG00000279752, CEP192P1, AC139493.2, NSD1, ENSG00000232999, RIPK1, RNA5SP201, TFAP2A, ENSG00000289097, AL022726.1, FKBP5, MAPK13, RNVU1-33, SLC29A1, LINC01564, AL021368.3, ZNF292,
ENSG00000233797, CD24, GJA1, TPD52L1, MAP7, CITED2, RGS17, LOC124901447, DKFZp451B082, C6orf118, ENSG00000225981, HOTAIRM1, ENSG00000276771, CREB5, FKBP14, NACAD, DDX43P2, ZNF736, ENSG00000249319, LINC00174, ENSG00000289015, SRI, AC003991.1, EPHB4, ENSG00000228393,
HBP1, LOC107986837, ENSG00000224897, CALD1, ZNF398, ZNF425, RN7SL521P, CNPY1, C8orf48, AC107373.2, AC048387.1, ENSG00000233858, SDR16C5, ENSG00000254105, LINC01111, PKIA, LOC105375623, AC018442.2, TRIB1, MIR1207, ZFAT, PTK2, FOCAD-AS1, RIGI, APTX,
SUGT1P1, RPP25L, ENSG00000225947, TMC1, ENSG00000288903, SYK, ENSG00000286203, RNA5SP288, CTSV, AL354726.1, CORO2A, RNA5SP294, DNAJC25, DNAJC25-GNG10, LRRC37A5P, AL691420.1, AK1, AL161785.2, LOC124900275, CEL, AL669970.2, TUBB4B, ARX, ENSG00000238123, AC115618.2,
ENSG00000279528, ZXDA, YIPF6, ENSG00000289038, ENSG00000229324, RN7SL648P, SATL1, RPL18AP14, DNAAF6, NUP62CL, MBNL3, FAM50A, GNB1, SLC2A5, ENSG00000235084, ENSG00000237301, SLC25A34, SZRD1, ATP13A2, ENSG00000288636, LUZP1, ENSG00000284657, ARID1A, ENSG00000290006, STX12,
AL020997.2, LINC01778, PUM1, ENSG00000284543, COL16A1, YRDC, C1orf122, MIR3659HG, EXO5, ENSG00000238287, CTPS1, CCDC24, RNA5SP47, ENSG00000225762, ENSG00000265815, YIPF1, TCEANC2, TMEM59, MIR4781, AC096536.3, C8B, ENSG00000270549, RNA5SP49, ALG6, LINC01359,
LEPR, GNG12-AS1, VAV3, NOTCH2NLC, FLG, LCEP1, LINC01527, UBE2Q1, DCST1, AL139130.1, MEF2D, DUSP23, HSPA6, RASAL2, STX6, MIR5191, ARL8A, AC092810.3, PROX1-AS1, AL359979.1, FBXO28, AL359921.2, LINC01139, CALML3, VIM,
BAMBI, RN7SL220P, ENSG00000235645, EIF4EBP2, ENSG00000279406, ZNF503, ZNF503-AS2, AC010997.3, ENSG00000235924, ENSG00000274691, ENTPD1-AS1, ENSG00000225850, ELOVL3, ENSG00000166272, RNU6-1090P, ENSG00000231138, CHST15, POLR2L, AC068580.1, TPP1, AC091564.6, ZNF215, COX6CP5, CSNK2A3, AC023946.1,
RRAS2, MRGPRX3, RNA5SP338, HIPK3, YPEL4, SLC3A2, SYVN1, FAUP4, PPP1CA, NUDT8, LRP5, RELT, POLD3, AP003119.1, RNU7-59P, ARHGAP20, ALG9, TRIM29, EI24, ARHGAP32, LTBR, ENSG00000284522, ENSG00000291254, MAGOHB, TAS2R30,
PPHLN1, KANSL2, CSAD, ZNF740, RARG, HMGA2, AC078777.1, MRPL42, NR2C1, NTN4, CFAP54, ENSG00000258230, GPN3, FAM216A, RPS20P31, P2RX7, CRYL1, MIPEPP3, LOC101928764, SACS-AS1, RNA5SP31, OBI1, AL355338.1, FGF14, TRAJ20,
TRAJ19, TRAJ18, LRP10, LINC02303, AL158801.3, ENSG00000224861, EXD2, AC005280.2, ENSG00000285006, NPC2, ISCA2, TTLL5, ERG28, ADCK1, ENSG00000284959, AL136040.2, LINC02328, IGHV3-63, AC100774.1, KLF13, CHAC1, ENSG00000259521, INO80, PLA2G4D, UBR1,
DUOX1, DUOXA1, SLC28A2-AS1, AC051619.11, ENSG00000279665, ENSG00000273674, LOC105370873, GRAMD2A, ENSG00000287503, PSTPIP1, DNAJA4, MEX3B, DET1, ENSG00000173867, AC079075.1, RN7SL346P, LOC105370969, ENSG00000259205, LOC102723335, CIAO3, LMF1, MAPK8IP3, AL031710.2, NUBP2, HCFC1R1,
THOC6, ZSCAN10, SEC14L5, USP7, ENSG00000288656, ENSG00000289755, ENSG00000289756, ENSG00000280376, RNA5SP425, AC096996.3, ZNF423, LINC00919, LINC02180, ENSG00000260459, AC099314.1, CYB5B, ENSG00000279122, TCF25, AC087500.2, PLSCR3, TNFSF12, TNFSF12-TNFSF13, ALOXE3, TMEM107, AC005695.2,
ENSG00000230647, PLD6, ENSG00000187870, AC061975.7, SPAG5, ENSG00000227543, AC010761.4, MYO18A, TP53I13, ENSG00000290082, PIGW, MYO19, RUNDC3A, ENSG00000250282, MIR3614, LOC124900398, JPT1, ENSG00000267376, PRCD, LOC105274304, MXRA7, AC005837.4, CYTH1, RBFOX3, GAA,
ENSG00000213128, AC127496.5, MIR4525, FN3K, AC024361.3, ANKRD12, NDUFV2-AS1, ENSG00000264714, RNMT, AC027449.1, LAMA3, DSG3, TPGS2, KIAA1328, AC105094.2, ENSG00000278330, CSNK1G2, S1PR4, ENSG00000289471, APBA3, MRPL54, MPND, KDM4B, SAFB2, SAFB,
ELAVL1, ENSG00000289255, MARCHF2, TYK2, YJU2B, SLC1A6, AKAP8, BABAM1, ENSG00000269307, COLGALT1, ENSG00000241464, PDCD5, LSR, ZNF540, ZNF571, YIF1B, HNRNPL, ZNF233, ENSG00000268879, IGFL1P2, RASIP1, TMEM277P, KLK8, RDH13, ZNF586,
RNF225, SLC27A5, ZBTB45, CHMP2A, AC019118.2, ENSG00000188765, MYCNUT, HS1BP3-IT1, ITSN2, CYP1B1-AS1, XPO1, ENSG00000233716, WBP1, CNNM4, IL36R, AC007278.1, ENSG00000231626, LOC105373525, ACOXL-AS1, PAX8-AS1, MGAT5, ZEB2, FMNL2, ACVR1, AC008277.1,
RBMS1, SCN2A, GAD1, NFE2L2, AC019080.5, OSBPL6, CALCRL, CAVIN2, ENSG00000233766, AC007383.3, MIR5702, MFF, ENSG00000237126, UGT1A1, CROCC2, IDH3B, ENSG00000228293, LINC01751, TMX4, ENSG00000229766, CST3, ACSS1, NANP, ZNF337-AS1, RNA5SP487,
STX16, STX16-NPEPL1, SS18L1, AL354836.1, MIR155, ENSG00000232855, RNA5SP490, ENSG00000223741, AGPAT3, TSPEAR, SLC19A1, AP001476.2, CLTCL1, ENSG00000287146, ENSG00000236540, ENSG00000285314, ENSG00000237601, SLC35E4, ENSG00000287236, ENSG00000231467, RNU6-900P, SNORD83B, KIAA0930, MIR3619, TRMU,
EPIC1, AC116035.1, ENSG00000223899, MYRIP, MRPL57P3, USP19, HYAL3, NAA80, NPRL2, CYB561D2, ENSG00000272104, NFKBIZ, ENSG00000241754, PHLDB2, TBL1XR1, LINC00501, EIF2B5, ENSG00000272721, RTP4, IL1RAP, TMEM271, WDR1, RNA5SP155, ENSG00000289865, BOD1L1,
MIR5091, MTND6P16, MTCYBP16, LOC101928893, TSPAN5, ENSG00000245322, GSTCD, INTS12, INPP4B, AC112242.1, HMGB2, ENSG00000288728, TRAPPC11, RWDD4, IRF2, IRF2-DT, AC099343.4, LOC105377603, ENSG00000225138, AC022447.6, KIF2A, EEF1B2P2, RNU6-1232P, ARHGEF28, RPS23,
FEM1C, SNCAIP-AS3, AC025465.2, GRAMD2B, PHAX, IRF1, AC005355.1, AC104116.1, MATR3, SH3RF2, GRXCR2, SPINK5, FAXDC2, CNOT8, FABP6, EIF4E1B, FGFR4, DUSP22, ENSG00000287265, GMDS-DT, SERPINB1, SMIM13, H4C11, PPARD, NANOGP3,
EYS, IRAK1BP1, PKIB, STX7, AL078590.1, PEX3, ADAT2, RNA5SP221, RSPH3, TAGAP-AS1, ENSG00000237987, LOC105375118, CHLSN, RBAK, RBAK-RBAKDN, GLCCI1, ARL4A, SOSTDC1, ITGB8, ITGB8-AS1, AC006960.3, PURB, AC004854.2, TMEM243, STAG3L5P,
ENSG00000290682, NYAP1, GIGYF1, AHCYL2, LINC00513, LINC-PINT, OR9A4, EPHB6, ACTR3C, LRRC61, FASTK, MIR3907, RHEB, LMBR1, FAM167A-AS1, DCTN6, DCTN6-DT, CHRNA6, ENSG00000253186, ENSG00000286554, AC113194.1, SLC2A13P1, STAU2-AS1, MIR2052, AC009686.1,
LRP12, TBC1D31, ENSG00000230365, GALT, ENSG00000258728, CNTNAP3B, RN7SL570P, RFK, BX470209.2, ENSG00000229694, AL158071.4, PTPN3, LOC645266, PPP6C, AL161731.1, ZNF79, NIBAN2, CIZ1, GLE1, AL160271.2, GTF3C4, DDX31, ENSG00000237490, LINC01203, TCEANC,
ACE2, MIR1587, WDR45, ENSG00000279422, ZXDB, RHOG2P, CORO1CP1, MIR361, RBM41, CHCHD2P1, RTL8B, RTL8A, ENSG00000284994, SLC9A6, VGLL1, CD99L2, VBP1, AL645608.2, MIB2, ENSG00000269896, KCNAB2, ACOT7, ENSG00000232848, SPSB1, KIF1B,
CROCCP2, AL137798.2, ENSG00000230068, ENSG00000215381, AHDC1, AL353622.2, SERINC2, AL354919.2, CSMD2, AL122010.1, TFAP2E, SF3A3, LOC124904715, C1orf210, CDC20, CDC20-DT, DMAP1, CYP4B1, FOXD2-AS1, ENSG00000291246, AGBL4, SLC25A6P3, SCP2, AL136985.2, AL035416.1,
DOCK7, DOCK7-DT, LEPROT, NEXN-AS1, IFI44L, MIR760, RWDD3, RWDD3-DT, DBT, ENSG00000230287, ENSG00000271578, SLC25A24, ENSG00000280186, CELSR2, AHCYL1, AL355816.2, LINC02884, ENSG00000225650, DENND2C, TUFT1, AL365436.2, RIT1, AL162399.1, MIR199A2, ENSG00000230630,
ZBTB37, GAS5, ENSG00000270443, CFH, ENSG00000289697, LOC124900414, ENSG00000223396, ENSG00000288925, CD55, ENSG00000203709, AC092803.4, ENSG00000228536, CNIH4, LOC105373289, GUK1, OBSCN-AS1, LINC01348, ZMYND11, LINC02662, SEC61A2, MIR548AK, PHYH, BEND7, ENSG00000229751, CDNF,
HSPA14, MSANTD7, RSU1, LOC105376435, LOC124902403, ZNF438, AL359546.1, CCNY, BMS1, HMGB1P50, ADO, COL13A1, ENSG00000289739, MIR4676, KIF11, MARVELD1, DNMBP, ENSG00000228261, FHIP2A, RPL17P36, HTRA1, ENSG00000285955, IKZF5, ACADSB, MIR4296,
EDRF1-DT, PAOX, ENSG00000254536, SLC25A22, PANO1, AC022762.2, FHIP1B, CNGA4, GALNT18-AS1, PRMT3, MIR8087, PAMR1, SMTNL1, VWCE, HNRNPUL2, HNRNPUL2-BSCL2, NXF1, PLAAT3, ESRRA, RPS6KA4, MEN1, TM7SF2, AP003068.1, CDK2AP2, ENSG00000289343,
ENSG00000227834, ALDH3B2, FADD, ENSG00000274664, STARD10, P2RY2, LOC124902709, P2RY6, TENM4-AS1, ENSG00000279701, RAB38, ENSG00000255515, ENSG00000252870, CADM1, COX7CP3, SORL1, SNORD14E, SNORD14C, SNORD14D, FLI1, LOC101929538, SLC6A13, ENSG00000212127, PLBD1, PLBD1-AS1,
RNU4-67P, SSPN-AS1, TMTC1, SINHCAF, FLJ13224, ENSG00000257680, YAF2, CACNB3, TUBA1C, ENSG00000258101, FAM186A, ENSG00000257649, KRT7, ESYT1, AC034102.6, NABP2, ENSG00000278400, AGAP2, FRS2, SYT1, EEA1, RNU6-101P, GLTP, AC007834.1, LINC00173,
SRRM4-AS1, MORN3, RILPL1, GLT1D1, AC148477.2, LATS2, CDK8, PAN3, ENSG00000261485, ALOX5AP, HSPH1, H2ACP1, LOC105370174, SLC25A30, ENSG00000251015, LINC00563, ARL11, ENSG00000277752, RNY1P6, BCRP9, LINC03082, PCID2, CUL4A, ATP4B, CCNB1IP1,
TRAC, ABHD4, AC243965.2, JPH4, PCK2, ARHGAP5, ENSG00000258655, RNU6-1261P, SRP54, ENSG00000258704, PAX9, ENSG00000259137, L2HGDH, CDKL1, AL359397.1, RTRAF, GCH1, AL355773.1, JKAMP, L3HYPDH, MIR548H1, FUT8, ENSG00000276116, ATP6V1D, AL133445.2,
ENSG00000258376, MIDEAS, AC007375.3, POMT2, GSTZ1, SPTLC2, STON2, FOXN3, FOXN3-AS1, AK7, LINC02299, AL132819.1, CRIP2, IGHV3-29, ENSG00000279409, RMDN3, ZNF280D, RPS3AP6, ENSG00000291020, DAPK2, SNX1, CIAO2A, RNU5A-1, ENSG00000273025, CYP11A1,
AC100835.1, CLK3, ENSG00000288901, SIN3A, CEMIP, RGMA, MEF2A, RAB11FIP3, AL023881.1, METRN, SSTR5, SSTR5-AS1, ENSG00000280231, NHERF2, ZG16B, FLYWCH1, NAA60, ENSG00000263212, TRAP1, ABCA15P, ENSG00000283421, CDIPT, AC120114.2, ALDOA, AC093512.1,
SIAH1, MTCH2P4, AC092140.1, AC027682.4, AC126773.6, PDF, IL34, CHST4, AC009075.1, WDR59, BCAR1, CFDP1, AC009163.7, AC092130.1, HSD17B2, BANP, RNF166, CTU2, CDK10, LINC02166, RPH3AL-AS1, LOC101927727, DPH1, EMC6, TAX1BP3,
DERL2, MIS12, SLC13A5, SNORD118, UBB, LOC124903940, AC104024.3, RNU6-767P, LLGL1, TLCD1, AC010761.6, AC104564.3, AC004253.2, ENSG00000264164, CDK5R1, RFFL, RPL21P4, WHSC1L2P, HDAC5, HEXIM1, AC142472.1, ENSG00000267278, AC002558.2, ENSG00000263798, AC018521.2,
COPZ2, MIR152, NFE2L1, CA10, COIL, MSI2, ENSG00000285930, TSPOAP1-AS1, CDR2L, RECQL5, SAP30BP, MGAT5B, ENSG00000267737, ANAPC11, ALYREF, PCYT2, ENSG00000265907, RN7SL282P, MIR6788, LINC01255, MIR7153, CIDEA, MIMS1, MIR133A1, DSG2,
RNF125, ENSG00000263917, AC091151.1, ENSG00000279366, AC105105.4, AC090213.1, TXNL4A, ENSG00000267751, ARHGAP45, PLK5, AC027307.1, HMG20B, ANGPTL6, PLPPR2, ZNF442, ADGRE2, MYO9B, IFI30, ATP13A1, ENSG00000275201, AC010511.1, UBA2, LOC124904695, ZNF565, ZNF566,
ZNF566-AS1, ZNF383, DPF1, C19orf33, CAPN12, SERTAD1, AC010271.2, ENSG00000255730, GSK3A, ENSG00000279539, CEACAM1, ENSG00000267188, ZNF229, CEACAM19, ENSG00000267348, KLC3, ODAD1, AC026803.1, ZNF649, ZNF836, ENSG00000267827, AC010320.1, ENSG00000268015, ZNF600, ZNF331,
ZNF814, ENSG00000232098, ID2, ID2-AS1, ENSG00000243491, RNA5SP85, GREB1, AC073062.1, LOC105373440, ENSG00000224361, DTNB, MAPRE3, AGBL5, AGBL5-AS1, PREB, RASGRP3, ENSG00000280276, SLC8A1, ENSG00000288992, ENSG00000228481, CALM2, ENSG00000273269, RPS20P9, LGALSL, ENSG00000223935,
AFTPH, MIR4434, RAB1A, AAK1, SNRNP27, PCYOX1, FBXO41, VAMP5, MIR5696, GLI2, MBD5, AC104777.1, FAP, PPIG, CHN1, NUP35, GLS, KCTD18, SGO2, MREG, AC009950.1, ENSG00000204121, ARL4C, IFT54, AL117335.1,
SEL1L2, MACROD2, SNX5, MGME1, NCOA6, EDEM2, SACK1C, SULF2, UBE2V1, MIR4756, PMEPA1, NKILA, IFNAR1, ENSG00000289238, WDR4, SLC25A1, THAP7, THAP7-AS1, ENSG00000284130, ENSG00000289564, PPM1F, IGLVIV-65, ENSG00000288153, Z82244.2, MAFF,
GTPBP1, TCF20, ENSG00000182057, SAMM50, AL008718.2, RNU6-1161P, AL022328.3, NCAPH2, LMF2, BHLHE40, BHLHE40-AS1, ENSG00000236152, MRPS25, NKIRAS1, ENSG00000289130, RNA5SP125, FBXL2, LOC124909362, AC126118.1, ENTPD3, SACM1L, ENSG00000230530, RASSF1, RASSF1-AS1, ENSG00000243696,
DZIP3, ENSG00000242770, SPICE1, ENSG00000285943, ILDR1, FAM162A, LOC105374088, AC108673.2, ENSG00000206417, H1-10, ENSG00000214289, PIK3CB, DIPK2A, GYG1, SIAH2, ENSG00000289005, ENSG00000239443, PTX3, PPM1L, ENSG00000260572, NAP1L5P1, CCDC39-AS1, CCDC39, LAMP3, AP2M1,
FAM131A, ENSG00000197099, RNU6-1109P, ENSG00000238077, ENSG00000289385, RNU6-646P, NEUID, AC078852.1, ZFYVE28, HTT, HTT-AS, SH3TC1, RNA5SP154, TMEM33, ENSG00000249771, LINC02380, TMPRSS11E, LOC100421141, BMP2K, BMP2K-DT, ARHGAP24, RNU6-1298P, PPM1K, PPM1K-DT, CCSER1,
RNA5SP164, ENSG00000227118, AC019131.3, NFKB1, AF213884.3, DKK2, RPL32P13, TUBAP10, NOCT, NACA3P, PALLD, SAP30-DT, CENPU, AC093824.2, UFSP2, CFAP96, ENSG00000250971, ENSG00000250658, IRX2, ENSG00000186493, RPL36AP21, ZBTB35, ARL15, ENSG00000288957, LOC101928505,
MCCC2, CERT1, POLK, ATG10, POLR3G, MBLAC2, LOC105379104, STARD4, STARD4-AS1, HSD17B4, ENSG00000271128, MIR874, PCDHGC5, LINC01844, NR3C1, MIR3912, LINC01944, LOC105377730, SNORA74B, SNCB, MIR4281, PDLIM7, LOC728554, HNRNPH1, CANX,
HMGB3P22, MIR1229, ENSG00000253908, AL033381.3, GMDS, ENSG00000260239, AL139095.5, ENSG00000219375, ENSG00000289863, NUP153, ENSG00000272269, ENSG00000219681, SNORA38, ENSG00000291302, GPSM3, ENSG00000230313, SRSF3, FGD2, KCNK5, LRFN2, ABCC10, EEF1B2P5, AL139232.1, RNU6-117P, CD164,
AL359711.2, CALHM4, RWDD1, ENSG00000289304, ENSG00000275339, LOC102723690, PHACTR2, SASH1, SYNE1, SYNJ2, Z97205.1, SNORA80D, RAC1, AGR2, RN7SKP266, AC003986.3, IL6, IL6-AS1, FKBP9, CFAP144P1, YKT6, SYSRN, ENSG00000285536, ENSG00000273720, ENSG00000244510,
KCTD7, ENSG00000284461, POM121, ENSG00000250778, AC003988.1, SEMA3C, STEAP2, STEAP2-AS1, GAL3ST4, RN7SL549P, IFT22, PRKRIP1, ENSG00000290830, AC005050.3, CAV2-DT, CAV1, UBE2H, ENSG00000244036, DENND2A, SLC16A1P1, DYNC2I1, MCPH1, MCPH1-DT, MIR4660, SH2D4A,
CHMP7, AC107373.3, LOC105379350, LINC00589, MAK16, AC087362.1, RNA5SP531, LYN, ADHFE1, ENSG00000285791, AC009879.4, CRISPLD1, RNU7-174P, AC022778.1, ENSG00000254380, ENSG00000254182, TRIQK, VPS13B, VPS13B-DT, AP003472.2, YWHAZ, LOC124902096, CCN3, C8orf76, IQANK1,
MIR4664, ENSG00000204791, HSF1, KANK1-AS1, SMARCA2, BRD10, MIR4665, PTPRD, FREM1, ELAVL2, CIMIP2B, BANCR, RNA5SP285, ANXA1, CEP78, ENSG00000289440, PSAT1, FRMD3-AS1, NTRK2, CDK20, SHC3, SNORA84, MIR3651, CDC14B, ENSG00000254633,
TSTD2, NCBP1, LOC101928748, PSMD5, ENSG00000229115, MIR181A2HG, BBLN, QRFP, ARSD-AS1, RPGR, AL592164.2, ENSG00000270497, LOC100421746, KLHL4, Z83818.2, CLDN2, COL4A6, RN7SL687P, SLC6A8, TTLL10, ENSG00000230415, MXRA8, AL691432.2, PANK4, NPHP4,
AL591163.1, CTNNBIP1, CLCN6, RNU5E-4P, MIIP, AL451042.1, MFAP2, PADI1, ENSG00000158747, RPL26P8, ENSG00000229786, ENSG00000223624, PIGV, SLC9A1, PPP1R8, ENSG00000286433, PHACTR4, GMEB1, SNRNP40, ZCCHC17, HCRTR1, AL391730.2, KDM4A, ENSG00000284989, LINC01144,
EPS15-AS1, CZIB, CZIB-DT, GLIS1, TTC22, DHCR24, ENSG00000233203, PCSK9, TACSTD2, ATG4C, PGM1, CRYZ, TYW3, ENSG00000233333, ENSG00000279778, GTF2B, CAPNS1P1, ENSG00000287372, AL049796.1, F3, ALG14, ENSG00000230718, LINC01776, CLCC1, TMEM167B,
TMEM167B-DT, CYB561D1, CEPT1, DRAM2, CAPZA1, ENSG00000224238, WARS2, WARS2-AS1, PHGDH, AC243547.2, RNVU1-6, ENSG00000233396, AC239799.2, ADAMTSL4, ANXA9, SEMA6C, ENSG00000289288, AL391069.1, S100A10, FLG-AS1, LCE3D, S100A4, NPR1, ATP8B2, LMNA,
AL590666.1, MRPL24, HDGF, LINC01133, ENSG00000289141, HSD17B7, POGK, MPC2, DCAF6, DNM3, RABGAP1L, RABGAP1L-DT, ENSG00000289432, RNA5SP71, ENSG00000288562, C1orf53, ENSG00000235121, PPP1R12B, RABIF, TMCC2, IL19, NEK2-DT, ANGEL2, RPL31P13, LINC00210,
ENSG00000226211, ENAH, ENSG00000289602, TMEM63A, COQ8A, LOC124904535, TRIM17, COG2, AL161640.3, OPN3, CHML, AL133390.1, ENSG00000277099, AL662889.1, LINC02897, OR2T10, ZNF692, ZNF692-DT, TUBB8, AKR1C6P, AKR1C2, HSP90AB7P, MEIG1, OTUD1, AL512603.2,
CREM, VN1R54P, HNRNPF, NCOA4, ARHGAP22, WASHC2A, WASHC2EP, MYPN, RUFY2, SLC25A16, PALD1, PCBD1, CHST3, DDIT4, DDIT4-AS1, RNA5SP320, ZNF503-AS1, AL359195.1, CERNA2, CCSER2, TNPO1P1, AL844892.2, ENSG00000271880, ENSG00000272734, AL136982.7,
SHLD2, GLUD1, AL136982.3, IFIT2, LOC124902477, PCGF5, CEP55, HELLS, SORBS1, CNNM1, KCNIP2, SUFU, GFRA1, PLEKHA1, C10orf88, NKX1-2, DOCK1, FUOM, IFITM1, AP006623.1, TOLLIP, TOLLIP-DT, KRTAP5-3, CD81, TSSC4,
AC127526.5, AMPD3, ENSG00000254957, ENSG00000255123, RNA5SP332, PDE3B, ENSG00000253072, AC090707.2, RNA5SP337, AC110058.1, DEPDC7, CD59, ENSG00000284969, ENSG00000246250, MADD, CELF1, ENSG00000274150, OR5BQ1P, CNOT12, FAM111A, TTC9C, ATL3, MARK2, MACROD1, FKBP2,
LOC114841035, KCNK4, KCNK4-CATSPERZ, RASGRP2, AP000769.6, MALAT1, LTBP3, CD248, BRD9P1, RBM14, RBM14-RBM4, RBM4B, NUMA1-AS1, LAMTOR1, INPPL1, EMSY, KCTD14, MIR3166, ENSG00000249489, ACAT1, AP002433.1, AP003123.1, FDX1, LINC02550, CFAP68,
FDXACB1, ENSG00000258529, TMPRSS13, UBE4A, SLC37A4, ABCG4, USP2-AS1, ENSG00000289553, SCN3B, ZNF202, ENSG00000290080, MSANTD2, MSANTD2-AS1, HYLS1, IGSF9B, AC006063.2, TAPBPL, CD27-AS1, PTPN6, U47924.1, NECAP1, ETV6, RPL19P17, ERGIC2, AC023511.1,
DDX11, DDX11-AS1, ANO6, CSRNP2, AC068987.2, TMDD1, KRT6B, ENSG00000257389, ENSG00000289854, RAB5B, PA2G4, CS, ENSG00000257303, SNORD59A, LOC390332, ARHGAP9, MARS1, SLC26A10P, LRIG3-DT, USP15, MIR6125, ENSG00000287618, KICS2, ENSG00000243024, RPSAP52,
TMBIM4, ENSG00000228144, IRAK3, LINC02445, ENSG00000257345, SOCS2, SOCS2-AS1, VEZT, PGAM1P5, ENSG00000287454, ENSG00000239413, GNPTAB, UQCC6, ENSG00000288744, APPL2, AC078874.1, UNG, MVK, MMAB, ATP2A2, ENSG00000279925, OAS1, DDX54, RITA1, SLC8B1,
CCDC60, RAB35, RAB35-AS1, COX6A1, ENSG00000111780, SRSF9, KDM2B, PSMD9, ENSG00000256950, AC069503.4, DIABLO, SNRNP35, BRI3BP, SLC15A4, FZD10, GJB6, SGCG, TNFRSF19, LOC105370117, GTF3A, LINC00365, FRY, LINC01048, MIR4305, KBTBD7,
LOC105370185, SUCLA2, NUDT15, LPAR6, VPS36, SUGT1, SUGT1-DT, ENSG00000234421, CLN5, ENSG00000283208, ENSG00000236277, RN7SKP7, ING1, LAMP1, CDC16, PARP2, AL355075.4, RPPH1, SLC7A8, BCL2L2, STXBP6, ENSG00000151327, RPL7AP3, RNU6ATAC30P, RN7SL2,
AL627171.1, ENSG00000282885, ENSG00000243038, ATL1, SAV1, ENSG00000289866, ENSG00000258537, RNA5SP385, ENSG00000258993, AL049874.3, MNAT1, GPHN, AL359232.1, PALS1, AL133313.1, AL133445.3, LOC124903342, ENSG00000252839, LIN52, LOC100419503, TMED10, AL691403.2, ENSG00000289340, FOS, JDP2,
GTF2A1, GTF2A1-AS1, AL136501.1, CALM1, TTC7B-AS2, SNORA11B, RIN3, C14orf132, ATG2B, GSKIP, LINC01550, MIR370, MOK, CINP, TECPR2, TRAF3, AL132712.2, ADSS1, VESTAR, GPR132, IGHD3-16, IGHV3-32, AC026495.1, NSMCE3, FAN1,
FMN1, LOC105370792, EHD4-AS1, STARD9, CKMT1A, SPG11, BCL2L10, TLN2, AC103740.2, CA12, USP3, MAP2K1, AAGAB, IQCH, KIF23, KIF23-AS1, NEO1, NEIL1, ENSG00000275645, ENSG00000290426, CTSH, ST20-MTHFS, ENSG00000288604, ABHD17C, ENSG00000289703,
MIR1276, ENSG00000259195, POLG, POLG-DT, NGRN, ENSG00000275674, CRTC3, LUNAR1, BAIAP3, CRAMP1, RPS2, ENSG00000255198, ENSG00000255513, SNORA78, E4F1, ECI1, SRRM2, PRSS22, AC003965.2, KREMEN2, NMRAL1, SEPTIN12, SMIM22, MIR548H2, LITAF,
MIR4718, LINC02186, NDE1, AC005632.6, AC133552.5, KDM8, IL21R, ATP2A1, ENSG00000252461, ATP2A1-AS1, MIR3680-2, PPP4C, GDPD3, SEPHS2, FBXL19, FBXL19-AS1, ZNF668, ZNF646, AC009088.3, FUS, AC026471.4, LINC02192, LONP2, AKTIP, AC007496.2,
IRX3, OGFOD1, NUDT21, KIFC3, SPMIP8, CDH8-AS1, BEAN1-AS1, CMTM3, CMTM4, CES4A, ENSG00000289415, CENPT, NUTF2, MIR6773, AC020978.4, ZFP90, NIP7, COG8, EXOSC6, RPS4Y1P1, ADAT1, CNTNAP4, MAF, AC092718.9, CMIP,
AC025280.3, MTHFSD, FLJ30679, ZCCHC14, ZCCHC14-DT, ENSG00000256982, AC135782.3, RNU6-430P, ENSG00000197912, ABR, SLC43A2, RILP, ENSG00000279040, RN7SL774P, PELP1, PELP1-DT, ZNF232, ZNF232-AS1, PIMREG, TNK1, FGF11, ENSG00000272884, PER1, RANGRF, NDEL1,
DHRS7C, AC005410.2, ARHGAP44, ARHGAP44-AS1, AC104024.4, MYO15A, AC087164.1, SMCR8, TOP3A, ENSG00000291090, ALDH3A2, ENSG00000233098, WSB1, MIR4522, RAB34, FAM222B, DHRS13, ANKRD13B, AC104564.4, ADAP2, RNU6ATAC7P, ENSG00000278860, ENSG00000267312, AC243773.2, KRT24,
RND2, RNU6-406P, SPATA32, KANSL1, KANSL1-AS1, RPS7P11, CALCOCO2, AC006487.2, DLX4, AC009720.1, MYCBPAP, TOB1, TOB1-AS1, COX11, STXBP4, SCPEP1, AKAP1, AKAP1-DT, MIR4736, SEPTIN4-AS1, GDPD1, RNU6-450P, USP32, MRC2, CCDC47,
DDX42, VCF1, MTNAP1, GPRC5C, NHERF1, OTOP3, MIF4GD, SLC25A19, CASKIN2, AC087289.1, TRIM65, AC087289.2, CDK3, SPHK1, AANAT, UBE2O, MFSD11, SRSF2, MIR636, TNRC6C, TMC6, ENSG00000267624, CBX4, LINC01978, MIR4740,
GPS1, RFNG, AC129510.1, AC129510.2, IMPA2, ABHD3, NPC1, ENSG00000266520, RNF138, ENSG00000265008, MAPRE2, LOC101927857, EPG5, ENSG00000286583, ENSG00000239659, RNU6-219P, VPS4B, ENSG00000276397, GRIN3B, NDUFS7, DAZAP1, ABHD17A, ADAT3, IZUMO4, MOB3A,
TIMM13, AC092068.2, STAP2, AC104521.1, RPL36, TRIP10, GPR108, PNPLA6, CERS4, COL5A3, TMED1, C19orf38, SWSAP1, AC024575.1, ECSIT, ZNF833P, ZNF20, AC018761.3, MIR5684, GCDH, FARSA, ENSG00000141858, ADGRE5, DNAJB1, LOC100422106,
MRPL34, GTPBP3, UNC13A, RN7SL513P, KLHL26, CRTC1, SUGP2, ARMC6, ENSG00000280282, SUGP1, MAU2, ZNF682, ZNF675, CEBPG, ZNF146, ZFP14, LGALS7B, LTBP4, EGLN2, EXOSC5, BCKDHA, IRGQ, ZNF428, CADM4, BLOC1S3,
RTN2, PPM1N, IGFL3, CALM3, PPP5D1P, ENSG00000278999, KCNJ14, CYTH2, LOC105372430, PTH2, PRR12, POLD1, ENSG00000269403, HAS1, ZNF320, ZNF845, TMC4, AC010327.5, AC010327.7, ENSG00000213014, ZIM3, ZNF549, ZNF274, RPS5, MIR4754,
AC018685.3, RPS7, LOC124907726, ENSG00000289300, RNF144A, YWHAQ, TAF1B, RRM2, SLC66A3, AC010745.4, MSGN1, LAPTM4A, ENSG00000223734, SDC1, POMC, YPEL5, BIRC6, ENSG00000119812, EIF2AK2, HNRNPLL, SRSF7, THUMPD2, ENSG00000227028, PREPL, CAMKMT,
TTC7A, MCFD2, AC008280.3, EFEMP1, VRK2, AC068193.1, AC118345.1, SMANTIS, MCEE, MPHOSPH10, ZNF638, MOB1A, DCTN1, ENSG00000234521, TTC31, CCDC142, TMSB10, RETSAT, ELMOD3, REEP1, MIR4780, IGKV1-27, STARD7, ENSG00000204685, KANSL3,
MIR3127, NCK2, NPHP1, IL1RN, EN1, MED15P9, ENSG00000248796, NCKAP5, QTMAN, KIF5C, ENSG00000228236, ACVR1C, WDSUB1, STK39, BBS5, ENSG00000251569, GORASP2, ENSG00000278924, LINC01305, ATF2, MIR933, AC096649.1, HNRNPA3, AC079305.3, MIR4444-1,
IFT70B, ENSG00000234663, ENSG00000237877, ZSWIM2, COL5A2, AC005540.1, RNU6-169P, AC114760.2, CCDC150, ENSG00000282836, PLEKHM3, PTH2R, AC109824.1, XRCC5, TMBIM1, CNPPD1, ENSG00000290093, AC093843.1, RHBDD1, ENSG00000290086, AGFG1, MIR5703, AC012507.3, HTR2B, NUCLEOLIN,
GIGYF2, ANKMY1, CAPN10, CAPN10-DT, HDLBP, STK25, ENSG00000289555, D2HGDH, AC114730.1, NRSN2-AS1, SOX12, PDYN, PTPRA, GPCPD1, MIR8062, ENSG00000230750, RPS11P1, KAT14, RPL12P12, GZF1, CST4, ID1, ENSG00000289875, FOXS1, TTLL9,
MAP1LC3A, AL356652.1, TLDC2, ENSG00000229892, FITM2, PKIG, PLTP, TP53RK, ENSG00000271784, ENSG00000234967, ARFGEF2, STAU1, CEBPB-AS1, RN7SL672P, RPS21, RPS21-DT, MIR124-3, STMN3, MIR941-4, MIR941-5, MIR941-3, UCKL1, MYT1, CXADR, NCAM2,
ENSG00000229007, ENSG00000237945, SLC5A3, MRPS6, ENSG00000272657, KCNE2, AP001432.1, DYRK1A, AP001437.2, ENSG00000280109, PRDM15, ABCG1, ENSG00000288593, PCNT, LOC128092249, PEX26, AC016027.1, ENSG00000288683, HIRA, MRPL40, GP1BB, RTN4R, ENSG00000290981, LZTR1, AC002470.1,
YDJC, CCDC116, RSPH14, RAB36, BCR, BCRP8, HPS4, SRRD, PITPNB, TTC28-AS1, ENSG00000277460, RHBDD3, EWSR1, SEC14L2, RNU6-201P, YWHAH, SLC5A1, LARGE1, CARD10, TMEM184B, TOMM22, ENSG00000228274, APOBEC3C, ENSG00000284554, SACK1F
